Curated Gene Ontology annotations of one organism (part 8 of 10)
Evidence codes: EXP inferred from experiment; IC inferred by curator; IDA direct assay; IEP expression pattern; IGC genomic context; IGI genetic interaction; IMP mutant phenotype; IPI physical interaction; ISA sequence alignment; ISM sequence model; ISO sequence orthology; ISS sequence or structural similarity; NAS non-traceable author statement; ND no data; RCA reviewed computational analysis; TAS traceable author statement

protein folding chaperone (molecular function, GO:0044183)
- cdc123: enables, ISS

protein histidine kinase activity (molecular function, GO:0004673)
- tcsA: enables, ISA PMID:10905426
- fphA: enables, IDA PMID:18931394
- tcsB: enables, IGI with SGD:S000001409 PMID:12406718; enables, ISS PMID:12406718

protein kinase activity (molecular function, GO:0004672)
- imeB: enables, ISA PMID:19210625
- nimA: enables, IDA PMID:1819506; enables, IDA PMID:7629122
- plkA: enables, ISS PMID:15659171

protein serine kinase activity (molecular function, GO:0106310)
- hog1: enables, ISS
- bud32: enables, ISS
- atg1 (Serine/threonine-protein kinase atg1): enables, ISS
- cmkA: enables, EXP PMID:8898358; enables, EXP PMID:2835766
- nimX: enables, ISS
- sepH: enables, ISS

protein serine/threonine kinase activity (molecular function, GO:0004674)
- nimA: enables, IDA PMID:1868838

protein tag activity (molecular function, GO:0031386)
- sumO: enables, ISA PMID:18262811
- ANIA_02000 (Ubiquitin-like domain-containing protein): enables, ISA PMID:10684969
- ANIA_04872 (Ubiquitin-like domain-containing protein): enables, ISA PMID:10684969

protein tyrosine phosphatase activity (molecular function, GO:0004725)
- nimT: enables, IMP PMID:1534750

protein-L-histidine N-tele-methyltransferase activity (molecular function, GO:0018064)
- nhmT (N-terminal histidine N-methyltransferase): enables, IMP (has input UniProtKB:Q5B428) PMID:37452022

protein-cysteine S-palmitoyltransferase activity (molecular function, GO:0019706)
- erf2 (Palmitoyltransferase erf2): enables, ISS

protein-lysine-acetyltransferase activity (molecular function, GO:0061733)
- esa1: enables, ISS
- hat1 (Histone acetyltransferase type B catalytic subunit): enables, ISS

protein-macromolecule adaptor activity (molecular function, GO:0030674)
- ANIA_10610: enables, ISO PMID:16978390

proton-transporting ATP synthase activity, rotational mechanism (molecular function, GO:0046933)
- atp8: contributes to, ISO PMID:7945306; contributes to, IGI with SGD:S000007267 PMID:7945306

pseudouridylate synthase activity (molecular function, GO:0004730)
- cbf5: enables, ISA PMID:14573468

purine nucleobase binding (molecular function, GO:0002060)
- uapA: enables, IDA PMID:16464466; enables, IDA PMID:16923727; enables, IMP PMID:20188741

purine nucleobase transmembrane transporter activity (molecular function, GO:0005345)
- uapC: enables, IGI with AspGD:ASPL0000004721, AspGD:ASPL0000029752 PMID:7721763; enables, IMP PMID:7721763
- azgA: enables, IMP PMID:14597637

pyruvate dehydrogenase (acetyl-transferring) activity (molecular function, GO:0004739)
- ANIA_05162: enables, IMP PMID:321417
- ANIA_06708: enables, IMP PMID:321417
- ANIA_09403: enables, IMP PMID:7028719

quinate 3-dehydrogenase (NAD+) activity (molecular function, GO:0030266)
- qutB: enables, IDA PMID:7049157

quinol-cytochrome-c reductase activity (molecular function, GO:0008121)
- ANID_20005: contributes to, ISO PMID:7034966; contributes to, ISO PMID:6253835

red light photoreceptor activity (molecular function, GO:0031517)
- fphA: enables, IDA PMID:16243030

rhamnogalacturonan acetylesterase activity (molecular function, GO:0046575)
- ANIA_10277: enables, IDA PMID:16844780
- AN2528: enables, IDA PMID:16844780

rhamnogalacturonan alpha-L-rhamnopyranosyl-(1->4)-alpha-D-galactopyranosyluronide lyase activity (molecular function, GO:0046576)
- rhgA: enables, IDA PMID:16844780

ribose phosphate diphosphokinase activity (molecular function, GO:0004749)
- ANIA_03169 (Ribose-phosphate pyrophosphokinase N-terminal domain-containing protein): contributes to, IGI with AspGD:ASPL0000004152, AspGD:ASPL0000044168 PMID:22994198
- ANIA_01965 (ribose-phosphate diphosphokinase): contributes to, IGI with AspGD:ASPL0000004152, AspGD:ASPL0000038744 PMID:22994198
- ANIA_06711 (Ribose-phosphate pyrophosphokinase 1): contributes to, IGI with AspGD:ASPL0000038744, AspGD:ASPL0000044168 PMID:22994198

saccharopine dehydrogenase (NAD+, L-lysine-forming) activity (molecular function, GO:0004754)
- lysA: enables, ISS PMID:12589472; enables, ISS

sequence-specific DNA binding (molecular function, GO:0043565)
- sreA: enables, IDA PMID:9988696
- ANIA_04034: enables, IDA PMID:17568774
- ANIA_02016: enables, IDA PMID:22790934
- steA: enables, ISA PMID:10792717
- ANIA_04900: enables, IMP PMID:17854403
- ANIA_05726: enables, IDA PMID:18471095
- areA: enables, IDA PMID:7816601; enables, IDA PMID:12758150; enables, IDA PMID:15537757
- ANIA_06492: enables, IDA PMID:17568774
- aflR: enables, IDA PMID:9680223; enables, IMP PMID:9680223
- ANIA_02919: enables, IDA PMID:18471095
- uaY: enables, IDA PMID:7729421; enables, IDA PMID:9218768; enables, IDA PMID:10096075
- ANIA_04562: enables, IMP PMID:22283524

serine C-palmitoyltransferase activity (molecular function, GO:0004758)
- ANIA_03728: enables, ISA PMID:11509663; enables, IMP PMID:11509663

serine-type carboxypeptidase activity (molecular function, GO:0004185)
- cpyA: enables, IMP PMID:21333188

serine-type endopeptidase activity (molecular function, GO:0004252)
- ANIA_03583: enables, IDA PMID:11561725

shikimate 3-dehydrogenase (NADP+) activity (molecular function, GO:0004764)
- qutB: enables, IDA PMID:1320381

short-chain fatty acyl-CoA dehydrogenase activity (molecular function, GO:0016937)
- ANIA_00824: enables, ISA PMID:15554960; enables, IMP PMID:17656140

signal peptidase activity (molecular function, GO:0009003)
- sec11 (Signal peptidase complex catalytic subunit sec11): enables, ISS

single-stranded DNA binding (molecular function, GO:0003697)
- ANIA_09092: enables, ISS

single-stranded RNA binding (molecular function, GO:0003727)
- ANIA_03745: enables, IDA PMID:25855814
- ANIA_10200: enables, IDA PMID:25855814

snRNA pseudouridine synthase activity (molecular function, GO:0106032)
- cbf5: enables, ISS

sodium:proton antiporter activity (molecular function, GO:0015385)
- ANIA_07250: enables, IMP PMID:12038978

sphingosine N-acyltransferase activity (molecular function, GO:0050291)
- ANIA_02464: enables, IDA PMID:16394102; enables, IMP PMID:16394102
- ANIA_04332: enables, IDA PMID:16394102; enables, IMP PMID:16394102

sterol 3-beta-glucosyltransferase activity (molecular function, GO:0016906)
- atg26 (Sterol 3-beta-glucosyltransferase): enables, ISS

structural constituent of cytoskeleton (molecular function, GO:0005200)
- benA: enables, ISO PMID:2959591
- tubA: enables, IGI with AspGD:ASPL0000060381 PMID:378391; enables, IMP PMID:378391
- tubC: enables, ISO PMID:2959591
- mipA: enables, IMP PMID:11452008; enables, IMP PMID:2194669

structural constituent of ribosome (molecular function, GO:0003735)
- rpl16a: enables, TAS PMID:11170736
- ANIA_04872: enables, ISA PMID:10684969

succinate:fumarate antiporter activity (molecular function, GO:0005469)
- ANIA_07287: enables, IMP PMID:24835019

sulfate adenylyltransferase (ATP) activity (molecular function, GO:0004781)
- met3: enables, ISA PMID:7770049; enables, IMP PMID:5671427

sulfate transmembrane transporter activity (molecular function, GO:0015116)
- ANIA_02730: enables, IDA PMID:17223367; enables, IMP PMID:5671427; enables, IMP PMID:10572125

superoxide dismutase activity (molecular function, GO:0004784)
- sodA: enables, ISS PMID:11094151; enables, ISS

tRNA (guanosine(9)-N1)-methyltransferase activity (molecular function, GO:0052905)
- trm10 (tRNA (guanine(9)-N1)-methyltransferase): enables, ISS

thioredoxin peroxidase activity (molecular function, GO:0008379)
- prxA: enables, IDA PMID:17631497

thioredoxin-dependent peroxiredoxin activity (molecular function, GO:0140824)
- prxA: enables, EXP PMID:17631497

thioredoxin-disulfide reductase (NADPH) activity (molecular function, GO:0004791)
- ANIA_03581: enables, IDA PMID:17631497

transaldolase activity (molecular function, GO:0004801)
- ANIA_00240: enables, IMP PMID:4591946

translation initiation factor activity (molecular function, GO:0003743)
- ANIA_04038: enables, ISA PMID:18414002

trehalase activity (molecular function, GO:0015927)
- treB: enables, IMP PMID:10320571

trehalose-phosphatase activity (molecular function, GO:0004805)
- orlA: enables, ISA PMID:8809779

tryptophan dimethylallyltransferase activity (molecular function, GO:0050364)
- nptA (Tryptophan dimethylallyltransferase nptA): enables, EXP PMID:23248299

tryptophan synthase activity (molecular function, GO:0004834)
- ANIA_06231: enables, IGI with SGD:S000002994 PMID:10905354; enables, IMP PMID:10905354

tubulin binding (molecular function, GO:0015631)
- nudA: enables, ISS PMID:8134356

ubiquitin protein ligase activity (molecular function, GO:0061630)
- cyp8 (Peptidyl-prolyl cis-trans isomerase-like 2): enables, ISS
- uvsH: enables, ISS
- rad5: enables, ISS

ubiquitin-protein transferase activity (molecular function, GO:0004842)
- PEX12: enables, ISO PMID:16978390
- hulA: enables, IMP PMID:20002879; enables, IDA PMID:20002879

urate oxidase activity (molecular function, GO:0004846)
- uaZ: enables, IMP PMID:5583651; enables, IMP PMID:8226863; enables, IMP PMID:5832832

urate transmembrane transporter activity (molecular function, GO:0015143)
- uapA: enables, IDA PMID:16096268; enables, IDA PMID:16923727; enables, IDA PMID:20002879

urea transmembrane transporter activity (molecular function, GO:0015204)
- ANIA_00418: enables, IMP PMID:6814421; enables, IMP PMID:20633690

urease activity (molecular function, GO:0009039)
- ANIA_10079: enables, IMP PMID:6753831; enables, IMP PMID:5680610
- ANIA_00232: contributes to, IMP PMID:6753831

versicolorin B desaturase activity (molecular function, GO:0140398)
- stcL: enables, EXP PMID:8999832

versicolorin B synthase activity (molecular function, GO:0046572)
- stcN: enables, ISS

versicolorin reductase activity (molecular function, GO:0042469)
- stcU: enables, IMP PMID:8017929
- stcS: enables, IMP PMID:7486998

versiconal hemiacetal acetate esterase activity (molecular function, GO:0140397)
- stcI: enables, ISS

voltage-gated channel activity (molecular function, GO:0022832)
- crnA: enables, IDA PMID:14692450

xanthine dehydrogenase activity (molecular function, GO:0004854)
- hxA: enables, IDA PMID:363427; enables, IMP PMID:5680610; enables, ISS

xanthine transmembrane transporter activity (molecular function, GO:0042907)
- uapA: enables, IDA PMID:16096268; enables, IDA PMID:16923727; enables, IMP PMID:20188741

xylan 1,4-beta-xylosidase activity (molecular function, GO:0009044)
- xlnD: enables, IDA PMID:16844780
- bxlB: enables, IDA PMID:21215963; enables, IDA PMID:16844780

xyloglucan-specific endo-beta-1,4-glucanase activity (molecular function, GO:0033946)
- xgeA: enables, IDA PMID:16844780

xylosyltransferase activity (molecular function, GO:0042285)
- bxlB: enables, IDA PMID:21215963

zinc ion binding (molecular function, GO:0008270)
- cym1: enables, ISS
- AN5812: enables, ISS
- alcR: enables, IDA PMID:10656785

1,3-beta-D-glucan synthase complex (cellular component, GO:0000148)
- ANIA_03729: part of, IDA PMID:8755864

2-(3-amino-3-carboxypropyl)histidine synthase complex (cellular component, GO:0120513)
- dph2: part of, ISS
- dph1: part of, ISS

CCAAT-binding factor complex (cellular component, GO:0016602)
- ANIA_04034: part of, IDA PMID:9490049; part of, IDA PMID:9858535
- ANIA_06492: part of, IDA PMID:9858535

COP9 signalosome (cellular component, GO:0008180)
- rri1: part of, IDA PMID:17470786
- csnA: part of, IDA PMID:17470786
- csnC: part of, IDA PMID:17470786
- csnB: part of, IDA PMID:17470786
- csnG: part of, IDA PMID:17470786
- csnF: part of, IDA PMID:17470786

ESCRT III complex (cellular component, GO:0000815)
- palA: part of, IMP PMID:22344261
- palB: part of, IMP PMID:22344261
- palC: part of, IMP PMID:22344261

Golgi cisterna (cellular component, GO:0031985)
- ANIA_05915 (Protein RER1): located in, IDA PMID:23714354
- tlgB (t-SNARE coiled-coil homology domain-containing protein): located in, IDA PMID:23714354
- ANIA_04281: located in, IDA PMID:23714354

Golgi membrane (cellular component, GO:0000139)
- atg9 (Autophagy-related protein 9): located in, ISS
- yop1 (Protein yop1): located in, ISS
- gcsA: located in, ISS

Ndc80 complex (cellular component, GO:0031262)
- spc24: part of, ISS
- nuf2: part of, ISS
- ndc80: part of, ISS
- spc25 (Probable kinetochore protein spc25): part of, ISS

P-body (cellular component, GO:0000932)
- ANIA_02751 (mRNA decay factor PAT1 domain-containing protein): located in, IDA PMID:20233300

Prp19 complex (cellular component, GO:0000974)
- cwc2: part of, ISS

SAGA complex (cellular component, GO:0000124)
- ANIA_08232 (TBP-associated factor 6): part of, IDA PMID:23762321
- ANIA_00719 (SAGA-like transcriptional regulatory complex subunit Spt3, putative (AFU_orthologue AFUA_1G14030)): part of, IDA PMID:23762321
- ANIA_00440 (Transcriptional regulator Ngg1, putative (AFU_orthologue AFUA_1G04590)): part of, IDA PMID:23762321
- ANIA_00154 (Transcription initiation factor TFIID subunit 10): part of, IDA PMID:23762321
- ANIA_04670 (Transcription factor spt8 beta-propeller domain-containing protein): part of, IDA PMID:23762321
- ANIA_10953 (Transcriptional co-activator (Hfi1/Ada1), putative (AFU_orthologue AFUA_2G06060)): part of, IDA PMID:23762321
- ANIA_10763: part of, IDA PMID:23762321
- ANIA_02769 (Transcription initiation factor TFIID subunit 12 domain-containing protein): part of, IDA PMID:23762321
- ANIA_00794 (Transcription initiation factor TFIID, 31kD subunit, putative (AFU_orthologue AFUA_1G14600)): part of, IDA PMID:23762321

SCF ubiquitin ligase complex (cellular component, GO:0019005)
- grrA: part of, IGI with SGD:S000003850 PMID:16824096
- ANIA_04510: part of, IPI with AspGD:ASPL0000044827 PMID:22142781

Set1C/COMPASS complex (cellular component, GO:0048188)
- set1: part of, ISS

TRAPP complex (cellular component, GO:0030008)
- ANIA_06533: part of, ISS PMID:14643261

TRAPPII protein complex (cellular component, GO:1990071)
- ANIA_11500: part of, IDA PMID:25831508
- ANIA_10826: part of, IDA PMID:25831508
- ANIA_01038: part of, IDA PMID:25831508
- ANIA_06533: part of, IDA PMID:25831508
- ANIA_09086: part of, IDA PMID:25831508
- ANIA_08828: part of, IDA PMID:25831508

Woronin body (cellular component, GO:0140266)
- hex1 (Woronin body major protein): located in, ISS PMID:10783241

acetolactate synthase complex (cellular component, GO:0005948)
- ANIA_04430: part of, ISA PMID:20081005
- ANIA_04956: part of, ISA PMID:20081005

actin cortical patch (cellular component, GO:0030479)
- myoA: located in, IDA PMID:10658211

actomyosin contractile ring (cellular component, GO:0005826)
- ANIA_05686 (Tropomyosin TpmA (Eurofung)): located in, IDA PMID:15155805

alpha,alpha-trehalose-phosphate synthase complex (UDP-forming) (cellular component, GO:0005946)
- tpsA: part of, ISS PMID:11429462

astral microtubule (cellular component, GO:0000235)
- kipB: located in, IDA PMID:15189985

autophagosome lumen (cellular component, GO:0034423)
- uapA: located in, IDA PMID:20002879

cell cortex (cellular component, GO:0005938)
- apsA: located in, ISS PMID:16105883
- ANIA_07077: colocalizes with, IDA PMID:19443549
- ANIA_04615 (Actin cortical patch protein Sur7, putative (AFU_orthologue AFUA_2G02310)): located in, IDA PMID:20693301
- ANIA_03931 (Primary component of eisosomes (Eurofung)): located in, IDA PMID:20693301

cell septum (cellular component, GO:0030428)
- alcS: located in, EXP PMID:16531087
- chsA: located in, EXP PMID:15947204
- hex1: located in, ISS
- ANIA_07077: located in, IDA PMID:19443549
- ANIA_04698 (DUF8035 domain-containing protein): located in, IDA PMID:24451264
- nudA: located in, IDA PMID:12519184
- ANIA_06317: located in, IDA PMID:16468983
- ANIA_05873: located in, IDA PMID:19861490
- csmA: located in, IDA PMID:16468983; located in, EXP PMID:15703213; located in, EXP PMID:25955346
- ANIA_10595 (Septin-type G domain-containing protein): located in, IDA PMID:24664283
- chsC: located in, IDA PMID:15947204
- palI (pH-response regulator protein palI/RIM9): located in, IDA PMID:17951518
- ANIA_01948 (Uncharacterized protein): located in, IDA PMID:24451264
- ANIA_00106: located in, IDA PMID:17118679
- nimA: colocalizes with, IDA PMID:24451264
- ANIA_04484 (Uncharacterized protein): located in, IDA PMID:24451264
- ANIA_08751: located in, IDA PMID:16624915
- chsB: located in, IDA PMID:19411617; located in, EXP PMID:25955346
- myoA: located in, IDA PMID:10658211
- teaR: located in, IDA PMID:18003978
- bimG: located in, IDA PMID:12207691

cell surface (cellular component, GO:0009986)
- ANIA_07041: located in, IDA PMID:25294314

cell tip (cellular component, GO:0051286)
- csmA: located in, EXP PMID:25955346; located in, EXP PMID:15703213
- chiA: located in, EXP PMID:18420434
- chsC: located in, EXP PMID:15947204
- ANIA_10061 (F-box domain-containing protein): located in, IDA PMID:24951440
- chsB: located in, EXP PMID:31974757; located in, EXP PMID:25955346; located in, EXP PMID:34537176
- teaA: located in, IDA PMID:18003978

cellular_component (cellular component, GO:0005575)
- asqO (Quinolone epoxide rearrangement protein asqO): is active in, ND

chromosome (cellular component, GO:0005694)
- esa1: located in, ISS
- spt6 (Transcription elongation factor spt6): located in, ISS
- rad5: located in, ISS
- pob3 (FACT complex subunit pob3): located in, ISS

chromosome, centromeric region (cellular component, GO:0000775)
- ndc80: located in, IDA PMID:15470263

cis-Golgi network membrane (cellular component, GO:0033106)
- svf1: located in, ISS

condensed nuclear chromosome (cellular component, GO:0000794)
- hhoA (Histone H1): located in, IDA PMID:10632892

contractile ring (cellular component, GO:0070938)
- ANIA_00113: located in, IDA PMID:20176976

cytoplasm (cellular component, GO:0005737)
- atg13 (Autophagy-related protein 13): located in, ISS
- ANIA_06014 (AMP-dependent synthetase/ligase domain-containing protein): located in, IDA PMID:20354844
- ANIA_02511 (HORMA domain-containing protein): located in, IDA PMID:19225157
- AN0641: located in, IDA PMID:23480775
- pgkA: located in, ISS
- bud32: located in, ISS
- dus3: located in, ISS
- atg1: located in, ISS
- sec23 (Protein transport protein sec23): located in, IDA PMID:19692566
- ANIA_04862 (Ran specific GTPase activating protein An-RanGAP (Eurofung)): located in, IDA PMID:15556859
- bcp1 (Protein bcp1): located in, ISS
- ANIA_04563 (Serine/threonine protein kinase HRR25): located in, IDA PMID:22489878
- ANIA_08640 (Conidiation protein Con-6, putative (AFU_orthologue AFUA_4G03615)): located in, IDA PMID:23644150
- be1: located in, ISS
- treB: located in, ISS
- svf1: located in, ISS
- ANIA_00814 (CDC20/Fizzy WD40 domain-containing protein): located in, IDA PMID:25417844
- pgmB: located in, ISS
- ANIA_02999 (Isocitrate dehydrogenase [NADP]): located in, IDA PMID:11483612
- kapA: located in, IDA PMID:24376868
- ANIA_05015 (Conidiation-specific protein 10 (Eurofung)): located in, IDA PMID:23644150
- cysD: located in, ISS
- velB: located in, IDA PMID:21152013; located in, IDA PMID:18556559
- AN5812: located in, ISS
- katG: located in, IDA PMID:12455692
- atg4 (Cysteine protease atg4): located in, ISS
- ANIA_05726: located in, IDA PMID:18471095
- digA: located in, IDA PMID:11810240
- napA: located in, ISS
- ANIA_04727: located in, IDA PMID:20211750
- tcsA: located in, NAS PMID:10905426
- ANIA_04510: located in, IDA PMID:22142781
- veA (Developmental and secondary metabolism regulator veA): located in, EXP PMID:23341778; located in, EXP PMID:19318129; located in, EXP PMID:17163983
- ANIA_06688: located in, IDA PMID:22247265
- dph2: located in, ISS
- dph1: located in, ISS
- cipC (Concanamycin-induced protein C): located in, ISS
- hymA: located in, IDA PMID:9928930
- AN8748: located in, ISS
- fphA: located in, IDA PMID:16243030
- creA: located in, IDA PMID:23800192
- aroC: located in, ISS
- sfh5 (Phosphatidylinositol transfer protein sfh5): located in, ISS
- pno1 (Pre-rRNA-processing protein pno1): located in, ISS
- sodA: located in, ISS
- hulA: located in, ISS
- ANIA_00906 (Importin-95): located in, IDA PMID:24376868
- ANIA_02871: located in, IDA PMID:18931041
- ANIA_05529: located in, IDA PMID:18832040
- alcA: located in, ISS
- ANIA_06249 (Calcineurin binding protein, putative (AFU_orthologue AFUA_2G13060)): located in, IDA PMID:20078882
- atg26: located in, ISS
- trm10: located in, ISS
- ANIA_03112: located in, IDA PMID:20211750
- AN10433 (Probable assembly chaperone of rpl4): located in, ISS
- ANIA_04667: located in, IDA PMID:19949047
- fluG: located in, IDA PMID:7926755
- ANIA_03931: located in, IDA PMID:20693301
- ANIA_01222: located in, IDA PMID:22561085
- rmt2 (Protein arginine N-methyltransferase 2): located in, ISS
- AN4452-2 (Large ribosomal subunit protein eL36): located in, ISS
- cdc123: located in, ISS

cytoplasmic dynein complex (cellular component, GO:0005868)
- nudG: part of, IDA PMID:9832552; part of, IPI with AspGD:ASPL0000062573 PMID:9832552
- nudA: part of, IDA PMID:11972777; part of, ISS PMID:8134356
- ANIA_01953: part of, IDA PMID:10837229
- nudI: part of, IDA PMID:11972777

cytoplasmic microtubule (cellular component, GO:0005881)
- benA: located in, IMP PMID:7018696
- uncA: located in, IDA PMID:19037104
- tubA: located in, IDA PMID:21807107
- kipB: located in, IDA PMID:15189985
- alpA: located in, IDA PMID:17237365
- kipA: located in, IDA PMID:15563609; located in, IDA PMID:19037104; located in, IDA PMID:18003978

cytoplasmic side of plasma membrane (cellular component, GO:0009898)
- ANIA_05217: located in, IDA PMID:20693301

cytoplasmic vesicle (cellular component, GO:0031410)
- uncA: located in, IDA PMID:19037104

cytoplasmic vesicle membrane (cellular component, GO:0030659)
- atg9: located in, ISS

cytosol (cellular component, GO:0005829)
- ANIA_10741 (Cyclin-dependent protein kinase complex component, putative (AFU_orthologue AFUA_2G07660)): located in, IDA PMID:23104571
- bud32: located in, IDA PMID:23104571
- ANIA_00932: located in, IDA PMID:19171936
- ANIA_05982: located in, IDA PMID:24599037
- cmkA: located in, IDA PMID:24599037
- ANIA_04899: located in, ISO PMID:16978390
- ANIA_07711 (Nudix hydrolase domain-containing protein): located in, IDA PMID:22801369
- ANIA_07451: located in, IDA PMID:6345155
- ANIA_10595: located in, IDA PMID:24664283
- ANIA_05815 (Aurora kinase): located in, IDA PMID:24599037
- ANIA_05529: located in, IDA PMID:24599037
- ANIA_06363 (Serine/threonine-protein kinase RIO1): located in, IDA PMID:24599037
- ANIA_09090: located in, IDA PMID:23841692
- ipnA: is active in, ISS
- ANIA_04462: located in, IDA PMID:6345155
- ANIA_00699 (cyclin-dependent kinase): located in, IDA PMID:24599037
- ANIA_01202: located in, IDA PMID:22801369
- sepH: located in, IDA PMID:24599037
- ANIA_04887 (Mitogen-activated protein kinase kinae kinase bck1): located in, IDA PMID:24599037
- gdhA: located in, IDA PMID:6345155

cytosolic large ribosomal subunit (cellular component, GO:0022625)
- rpl16a: part of, TAS PMID:11170736

cytosolic small ribosomal subunit (cellular component, GO:0022627)
- rps19: part of, ISS PMID:1761226

division septum (cellular component, GO:0000935)
- ANIA_10061: located in, IDA PMID:24951440

dynactin complex (cellular component, GO:0005869)
- ANIA_05022 (Dynactin subunit 5): part of, IDA PMID:21708978; part of, IMP PMID:21708978

dynein complex (cellular component, GO:0030286)
- ANIA_01333 (Dynein light chain (Eurofung)): part of, IDA PMID:19837669

early endosome (cellular component, GO:0005769)
- ANIA_04915: located in, IDA PMID:20534811; located in, IDA PMID:19000168; located in, IDA PMID:21226815
- uncA: located in, IDA PMID:19037104
- ANIA_03842: located in, IDA PMID:20534811

eisosome (cellular component, GO:0032126)
- ANIA_05217: located in, IDA PMID:20693301; located in, IDA PMID:26468899
- ANIA_07683: located in, IDA PMID:26468899

endoplasmic reticulum (cellular component, GO:0005783)
- ANIA_01845: located in, IDA PMID:16531082
- ANIA_10950: located in, IDA PMID:11848676
- ANIA_04899: located in, ISO PMID:16978390
- ANIA_01921: located in, ISO PMID:16978390
- cdc48: located in, ISS

endoplasmic reticulum membrane (cellular component, GO:0005789)
- atg9: located in, ISS
- mscA (Mechanosensitive ion channel protein A): located in, EXP PMID:35941834
- svf1: located in, ISS
- yop1: located in, ISS
- atg2 (Autophagy-related protein 2): located in, ISS
- nhmT: located in, IDA PMID:37452022
- alg10: located in, ISS
- sfh5: located in, ISS
- tsc10: located in, ISS
- erf2: located in, ISS
- sec11: located in, ISS
- alg8: located in, ISS; is active in, ISS

endosome (cellular component, GO:0005768)
- ANIA_09396: located in, IDA PMID:20362686
- tlgB: located in, IDA PMID:19037104
- ANIA_04615: located in, IDA PMID:20693301

endosome membrane (cellular component, GO:0010008)
- snx4 (Sorting nexin-4): located in, ISS
- uapA: located in, IDA PMID:20002879

Organism: Aspergillus nidulans FGSC A4
